Organism: Mus musculus
Source: Mouse Genome Informatics, Mammalian Phenotype annotations of single-gene genotypes

Genes whose perturbation gives this phenotype (2):
- Alg2 (ALG2 alpha-1,3/1,6-mannosyltransferase): Alg2<tm1Lex>/Alg2<+>
- P2rx2 (purinergic receptor P2X, ligand-gated ion channel, 2): P2rx2<em1Xzl>/P2rx2<+> PMID:33791800

Phenotype: decreased dermal fibroblast proliferation
reduction in the expansion rate of a dermal fibroblast cell population by cell division
Identifier: MP:0011806
Parent terms: is a decreased fibroblast proliferation
